Organism: Homo sapiens
Source: Harmonizome dataset Pathway Commons Protein-Protein Interactions
Set type: interacting protein
Association: protein-protein associations from low-throughput or high-throughput protein-protein interaction data
Measurement: association by data aggregation

Genes (36):
AZU1, VDAC1, ACTB, ATP6V0D1, ATP6V1A, SLC25A5, ATP6V1B2, A2M, PRTN3, ATP5F1A, MAOA, CBL, SUMF2, HSPA5, TPP1, SLC25A6, SCARB2, APOD, CYP11A1, DDOST, ATP5F1B, CAPN6, CKMT1A, ASAH1, CTSG,
GBA1, DLST, ARL8B, GAPDH, GLB1, MPO, HSPD1, CYP19A1, GUSB, SUMF1, ALPP

Gene list: STS
steroid sulfatase (microsomal), isozyme S. The protein encoded by this gene catalyzes the conversion of sulfated steroid precursors to estrogens during pregnancy. The encoded protein is found in the endoplasmic reticulum, where it acts as a homodimer. Mutations in this gene are known to cause X-linked ichthyosis (XLI). [provided by RefSeq, Jul 2008] (NCBI Entrez Gene Database, 412)
Link: http://www.ncbi.nlm.nih.gov/gene/412
